Organism: Homo sapiens
Source: Enrichr library Rummagene transcription factors
Set type: gene sets mined from supplementary tables of open-access papers
Resource: https://rummagene.com/

Genes (288):
ABCF1 ACTA2 ACTG1 ACTN4 ADAR AHCTF1 AMOT ANKFY1 ANKRD17 ANXA2 ANXA2P2 AP1B1 AP2A1 ARHGEF2 ASCC3 ASPH ATP1A1 ATXN2 ATXN2L BAZ1A BAZ1B BCLAF1 BMS1 CAD CAMSAP3
CAPRIN1 CCAR2 CDC5L CEP170 CHD5 CKAP5 CLTC CNOT1 COPA COPB2 CPSF1 CPSF2 DCTN1 DDB1 DDX17 DDX20 DDX21 DDX24 DDX27 DHX15 DHX30 DHX36 DHX37 DHX57 DHX9
DICER1 DIDO1 DNAJC13 DOCK7 DYNC1H1 E4F1 EDC4 EEF1A1 EEF1A1P5 EFTUD2 EIF3A EIF3B EIF3C EIF3CL EIF4G1 EIF4G3 EIF5B EIF6 EPB41L3 EPRS1 EXOSC10 FAM120A FAM120C FARP1 FASN
FLII FLNA FLNB FMNL2 FXR2 G3BP1 G3BP2 GAPDH GEMIN4 GEMIN5 GNL2 GTF2I GTF3C1 GTF3C2 GTF3C3 H1-1 H1-2 H2AC12 HCFC1 HELZ HNRNPA1 HNRNPA1L2 HNRNPA1L3 HNRNPAB HNRNPC
HNRNPCL1 HNRNPCL2 HNRNPCL4 HNRNPD HNRNPF HNRNPH2 HNRNPK HNRNPM HNRNPR HNRNPU HNRNPUL1 HNRNPUL2 HSPA1B HSPA4 HSPA5 HSPA8 HSPB1 HSPH1 IGF2BP3 IGHMBP2 ILF3 IQGAP1 IRS4 JAK1 KIF23
KIF2A KRI1 LARP1 LARP1B LARP4 LARP4B LAS1L LRPPRC MACF1 MAGED1 MAP1A MAP4 MAP7D1 MAP7D2 MATR3 MCM10 MCM3 MDC1 MGA MKI67 MOV10 MRPS31 MTHFD1 MTREX MYH10
MYH9 MYL12A MYL12B MYL6 MYO6 NAT10 NFX1 NKRF NOM1 NOP2 NSUN2 NUCLEOLIN NUMA1 OBSL1 OGT OTUD4 PABPC1 PABPC3 PARP1 PBRM1 PDCD11 POLR1A POLR2B POLR3A POLRMT
POP1 PRDX2 PRKDC PRMT5 PRPF40A PRPF6 PRPF8 PRRC2A PRRC2C PSMA4 PTPRF PUM1 PWP2 RBM10 RBM19 RBM27 RBM28 RBM5 RBM6 RFC1 RIF1 RPL23A RPL27A RPL29 RPL3
RPLP1 RPLP2 RPS16 RPS18 RPS25 RPS26 RPS26P11 RPS28 RPS3 RPS4X RPS6 RPS8 RPSA RPSA2 RRBP1 RSBN1L SART1 SBF1 SF3A1 SF3B1 SF3B2 SF3B3 SFPQ SLC4A1AP SLIT2
SMARCA1 SMARCA4 SMARCA5 SMARCC1 SMARCC2 SMC1A SMC2 SMC3 SMC4 SNRNP200 SON SRBD1 SRPK1 SRPK2 SRRT SRSF7 SUGP2 SUPT16H SYNCRIP TAF4 THOC2 THRAP3 TJP2 TNRC6B TOP1
TOP2A TOP2B TPR TRIM28 TRIP12 TSR1 TUBA1C TUBB TUBB2B TUBB4B TUT7 TXN U2SURP UBA52 UPF1 USP10 UTP14A UTP14C VCP WDR3 WDR33 WDR6 WDR77 WIZ XAB2
XRCC5 XRN1 XRN2 YBX1 YBX3 YTHDC2 ZC3H11A ZC3H11B ZC3HAV1 ZCCHC8 ZDBF2 ZFR ZNF638

Gene list: PMC8612733-elife-71982-fig7-data1.xlsx-Sheet1-EGFP-YBX1 IP-MS 3xFlag-YBX1 IP-MS YBX1
Study: PMC8612733
